# arginine n-methyltransferase activity

Organism: Homo sapiens
Source: Harmonizome dataset GO Molecular Function Annotations 2015
Set type: molecular function

Catalysis of the transfer of a methyl group from S-adenosyl-L-methionine to an amino group of an arginine residue. (Gene Ontology, GO_0016273)

Genes (9):
- CARM1 (coactivator associated arginine methyltransferase 1)
- FBXO11 (F-box protein 11)
- PRMT1 (protein arginine methyltransferase 1)
- PRMT2 (protein arginine methyltransferase 2)
- PRMT3 (protein arginine methyltransferase 3)
- PRMT5 (protein arginine methyltransferase 5)
- PRMT6 (protein arginine methyltransferase 6)
- PRMT7 (protein arginine methyltransferase 7)
- PRMT8 (protein arginine methyltransferase 8)

Link: http://amigo.geneontology.org/amigo/term/GO:0016273
